Gene set: cerebral ventricle cancer
Species: Homo sapiens
Database: Harmonizome dataset DISEASES Text-mining Gene-Disease Association Evidence Scores
Description: A cerebrum cancer that is located_in the cerebral ventricles. (Human Disease Ontology, DOID_3541)
Set type: disease
Association: gene-disease associations from automated text-mining of biomedical literature
Measurement: association by text-mining

Genes (68):
- SYP (synaptophysin)
- ENO2 (enolase 2)
- GFAP (glial fibrillary acidic protein)
- SMARCB1 (SWI/SNF related BAF chromatin remodeling complex subunit B1)
- SPAG11A (sperm associated antigen 11A)
- RBFOX3 (RNA binding fox-1 homolog 3)
- SPAG11B (sperm associated antigen 11B)
- OLIG2 (oligodendrocyte transcription factor 2)
- PRKAR1A (protein kinase cAMP-dependent type I regulatory subunit alpha)
- TP53 (tumor protein p53)
- NELL2 (neural EGFL like 2)
- NES (nestin)
- TTR (transthyretin)
- ATP2A3 (ATPase sarcoplasmic/endoplasmic reticulum Ca2+ transporting 3)
- PLS1 (plastin 1)
- NELL1 (neural EGFL like 1)
- SOX6 (SRY-box transcription factor 6)
- MIB1 (MIB E3 ubiquitin protein ligase 1)
- OLIG1 (oligodendrocyte transcription factor 1)
- PCNA (proliferating cell nuclear antigen)
- MAP2 (microtubule associated protein 2)
- MYCN (MYCN proto-oncogene, bHLH transcription factor)
- FBLN1 (fibulin 1)
- PDGFD (platelet derived growth factor D)
- HTR2C (5-hydroxytryptamine receptor 2C)
- STC1 (stanniocalcin 1)
- MKI67 (marker of proliferation Ki-67)
- PTBP1 (polypyrimidine tract binding protein 1)
- PTGER4 (prostaglandin E receptor 4)
- SAG (S-antigen visual arrestin)
- BIN1 (bridging integrator 1)
- NKX2-1 (NK2 homeobox 1)
- SNRPN (small nuclear ribonucleoprotein polypeptide N)
- DAP (death associated protein)
- SYN1 (synapsin I)
- SMUG1 (single-strand-selective monofunctional uracil-DNA glycosylase 1)
- NDRG1 (N-myc downstream regulated 1)
- APP (amyloid beta precursor protein)
- GPX3 (glutathione peroxidase 3)
- LUM (lumican)
- B3GAT1 (beta-1,3-glucuronyltransferase 1)
- NF2 (NF2, moesin-ezrin-radixin like (MERLIN) tumor suppressor)
- ATRX (ATRX chromatin remodeler)
- GLI2 (GLI family zinc finger 2)
- AQP1 (aquaporin 1 (Colton blood group))
- VIM (vimentin)
- GADD45A (growth arrest and DNA damage inducible alpha)
- SLC5A7 (solute carrier family 5 member 7)
- TWIST1 (twist family bHLH transcription factor 1)
- CD99 (CD99 molecule (Xg blood group))
- MSTN (myostatin)
- HCRT (hypocretin neuropeptide precursor)
- NOTCH3 (notch receptor 3)
- NOTCH4 (notch receptor 4)
- PDGFRB (platelet derived growth factor receptor beta)
- KRT18 (keratin 18)
- PIDD1 (p53-induced death domain protein 1)
- EPOR (erythropoietin receptor)
- CA2 (carbonic anhydrase 2)
- ADM (adrenomedullin)
- KRT5 (keratin 5)
- KRT20 (keratin 20)
- PDGFRA (platelet derived growth factor receptor alpha)
- KRT7 (keratin 7)
- MGMT (O-6-methylguanine-DNA methyltransferase)
- FGF2 (fibroblast growth factor 2)
- EIF2AK3 (eukaryotic translation initiation factor 2 alpha kinase 3)
- DNMT3B (DNA methyltransferase 3 beta)
